Physalaemus nattereri: curated Gene Ontology annotations
Source: UniProt-GOA
Evidence codes: EXP inferred from experiment; IDA direct assay

extracellular region (cellular component, GO:0005576)
- P86913 (Nattererin-1): located in, IDA PMID:26443407
- BBN (Bradykinin-related peptides): located in, IDA PMID:26443407; located in, EXP PMID:26443407
- BKL ([Val1,Thr6]-bradykinyl-Val,Asp): located in, IDA PMID:26443407
- P86914 (Nattererin-2): located in, IDA PMID:26443407
- C0HKA8 ([Thr6]-bradykinin): located in, IDA PMID:26443407
- C0HKA9 ([Val1,Thr6]-bradykinin): located in, IDA PMID:26443407
- C0HKA7 ([Thr6]-phyllokinin): located in, IDA PMID:26443407
